# G11870QZ

Organism: Homo sapiens
Source: Enrichr library GlyGen Glycosylated Proteins 2022
Set type: proteins carrying a glycan
Resource: https://www.glygen.org/

Genes (95):
GGH, IGF2R, ASAH1, STT3A, LAMC1, APOD, LAMP1, LIPA, KLK3, TUBE1, TM9SF3, CSN1S1, ENTPD2, P2RX4, PRTN3, HLA-DPB1, TRAF3IP2, ISLR, CLU, HYOU1, BSG, LRP1, ITGB1, HLA-DRB5, BGN,
UMOD, GNS, MPO, CEACAM1, PPT1, HLA-DRA, RCN1, ATP1B1, LAMP2, TPP1, TNC, PIGR, JCHAIN, GPNMB, LGALS3BP, NAGLU, HSPG2, SCARB2, TIMP1, KNG1, AZGP1, LUM, CACNA2D1, COL12A1, ELANE,
CTSC, DCN, C4B, IGSF8, GLA, DSG2, ITGA5, SERPINH1, SORT1, EPCAM, CP, AFM, MAN2B1, ALCAM, MGAM, FOLR1, AZU1, PRCP, POSTN, GLB1, TPSAB1, FN1, PLD4, MPZL1, THBS1,
ITGB2, PIP, CD63, PLD3, SERPINE1, HP, ACP2, COL6A1, PSAP, TG, CGA, COL6A3, CTSD, TMEM106B, LTF, SORL1, NEO1, MXRA5, C4A, GOLM1
